# POLDIP3

Organism: Homo sapiens
Source: miEAA, NPInter mature

microRNAs (17):
hsa-miR-143-3p hsa-miR-1277-3p hsa-miR-7-2-3p hsa-miR-1253 hsa-miR-374a-3p hsa-miR-5688 hsa-miR-494-3p hsa-miR-33a-3p hsa-miR-1261 hsa-miR-30e-3p hsa-miR-7-1-3p hsa-miR-331-3p hsa-miR-124-3p hsa-miR-495-3p hsa-miR-589-3p hsa-miR-590-3p hsa-miR-655-3p
